# acyl carrier activity

Organism: Escherichia coli K-12
Source: Gene Ontology annotations
Aspect: molecular function
Evidence codes: IBA biological aspect of ancestor; IDA direct assay; IEA electronic annotation

Binding an acyl group and presenting it for processing or offloading to a cognate enzyme. Covalently binds the acyl group via a phosphopantetheine prosthetic group and mediates protein-protein interactions with the enzyme conferring specificity. The acyl carrier protein (ACP) presents substrates to enzymes involved in fatty acid biosynthesis or in polyketide secondary metabolite biosynthesis.

Genes annotated directly (1):
- acpP (acyl carrier protein): enables, IDA PMID:15459190; IBA; IEA

Complexes and other annotated entities (1):
- entBE aryl carrier complex: enables, IDA PMID:19699210

Identifier: GO:0000036
Synonyms: ACP phosphopantetheine attachment site binding involved in fatty acid biosynthetic process
Parent terms: is a ACP phosphopantetheine attachment site binding; is a phosphopantetheine-dependent carrier activity
